SW837 LARGE INTESTINE TenPx35
Homo sapiens, Enrichr library CCLE Proteomics 2020

Set type: proteins with high abundance in a cell line or tissue by mass spectrometry
Resource: https://portals.broadinstitute.org/ccle

Genes (649):
ABCB4, ABLIM1, ABLIM2, ACOT1, ACTR5, ACY3, ADAP1, ADIRF, ADNP, AGGF1, AHNAK, AKAP5, ALDH1L1, ALDH7A1, ALOX5, ALPP, AMT, ANGPTL3, ANK3, ANKLE2, ANKS6, ANO1, ANXA9, AOC1, AP1M2,
APBB1, APOL1, ARAP2, ARHGAP12, ARHGAP32, ARHGEF16, ARID5B, ARSD, ASB7, ASH2L, ASXL3, ATP9A, ATPAF1, ATXN3, AUH, AUTS2, AXIN1, AXIN2, B4GALT5, B9D2, BAG4, BAIAP2, BBX, BCAP31, BCL2L12,
BCL2L15, BCL9L, BCLAF3, BECN1, BICDL2, BMAL2, BMP4, BMPR2, BOD1L1, BOP, BPHL, BRCA1, BSPRY, BUD13, C14orf93, C1orf116, C1orf226, C1orf53, C3orf52, C4orf33, C6orf132, CABLES2, CADM4, CAMSAP3, CANT1,
CAPG, CAST, CASZ1, CCDC120, CCDC14, CCDC186, CCDC28A, CCDC6, CCL5, CD22, CD2AP, CDA, CDC25C, CDCA4, CDH1, CDH15, CDH17, CDH19, CDH3, CDR2L, CDX2, CEACAM5, CEACAM6, CEBPB, CENATAC,
CENPS, CEP131, CEP170B, CEP43, CEP57, CETN2, CFD, CFLAR, CGN, CHMP4C, CIC, CIRSR, CKMT1A, CKMT2, CLDN4, CLDN7, CLIC3, CLIC5, CLINT1, CLTB, CMPK2, CNOT2, COL16A1, COL9A3, COLEC10,
CRABP2, CRAMP1, CREB3L1, CREBZF, CRYBG1, CSF2RA, CST4, CST6, CTSH, CUEDC1, CUX1, CWF19L2, CXADR, CYB5B, CYB5R2, CYP24A1, CYP2J2, DBNDD1, DCAF10, DCLRE1C, DCPS, DDO, DDR1, DENND2D, DGCR2,
DHRS2, DLAT, DLGAP4, DLX3, DNAJA4, DNAJB2, DNAJB9, DPY30, DSC2, DSG2, DTNB, DYNLT2B, E2F1, E2F7, EDAR, EFCAB5, EFNA1, EHF, ELAVL4, EMB, EMD, ENDOD1, ENKD1, ENTPD8, ENTR1,
EOLA2, EPB41L1, EPCAM, EPHA1, EPHA2, EPN3, EPS8L1, EPS8L2, EPS8L3, EPSTI1, ESRP1, ESS2, ETV3, EVPL, EXPH5, EZR, F2RL1, F8A1, FAAP20, FAF2, FAM111A, FAM168A, FAM199X, FAM3A, FAM50A,
FAM76B, FBRS, FBXO2, FDX1, FDXR, FHIP1B, FLVCR1, FMN1, FOSL2, FOXC1, FRMD3, FSBP, FUNDC2, FUOM, G3BP1, GALE, GCNT3, GDA, GGNBP2, GINS2, GLB1L2, GLS2, GNB1L, GOLGA1, GOLGA5,
GOLM2, GORASP2, GPATCH1, GPATCH8, GPRC5A, GPRC5C, GRB7, GRHL1, GSDMB, GTF2IRD1, HABP4, HCFC1, HDHD3, HDHD5, HERC6, HLA-F, HMCN1, HMGB3, HMMR, HNF1B, HOOK2, HOXD8, HPDL, HPGD, HSD11B2,
HTRA3, HYCC2, IBA57, ICE1, IDS, IFI35, IFI6, IFT20, IFT46, IFT52, IGHM, IL18, IL1RN, IMMP2L, INAVA, INO80B, INO80C, INO80E, IRAK1, IRF1, IRF7, IRF9, IRS1, ITGAM, ITGB4,
IVD, JMJD7, JUNB, KDM3B, KDM7A, KIAA0753, KIAA1671, KLC3, KLF10, KLF3, KLF4, KLF5, KLK10, KLK11, KLK6, KMT2C, KMT2D, KSR2, L1CAM, L1RE1, LACTB2, LAD1, LAP3, LARP4B, LAT,
LCOR, LEF1, LIN7C, LIPH, LLGL2, LPCAT2, LPIN2, LPIN3, LRFN1, LRRC1, LRRC32, LRRC45, LRRC57, LSR, LURAP1L, LYPD6B, MAML1, MAML2, MAP3K6, MAP3K9, MAP7, MAP7D2, MAPKBP1, MARK2, MARVELD2,
MASTL, MECP2, MED10, MED11, MED13, MED15, MED19, MED21, MED22, MED25, MED28, MED29, MED6, MED8, MEGF10, METTL14, MFAP2, MIER2, MISP, MMAB, MMP7, MMRN2, MNS1, MPHOSPH6, MPP3,
MPP7, MRE11, MRGBP, MRNIP, MRPL1, MRPL13, MRPL42, MSLN, MST1R, MTCP1, MTHFSD, MTRFR, MUC13, MYCBP, MYH7B, NAAA, NACC1, NAF1, NBEA, NBL1, NBN, NCF1B, NCOA2, NCOA3, NCOA6,
NDRG4, NEBL, NECTIN4, NFAT5, NFE2, NFKBIL1, NFRKB, NFYB, NGEF, NHSL1, NHSL3, NIBAN3, NKD2, NMI, NMNAT3, NOL4, NOL4L, NOTUM, NPM3, NSD1, NSD3, NSDHL, NUBPL, NUCB1, NUMB,
NUSAP1, OCIAD1, OCIAD2, OCLN, OIP5, ORMDL2, OSER1, OTUD1, OTUD4, OTX2, OXR1, PADI2, PADI3, PALB2, PAM, PASD1, PAWR, PCBD2, PCDH1, PCDHB10, PCDHB14, PCMTD1, PDP1, PDZD11, PEAR1,
PHAX, PHF2, PHRF1, PI3, PKP3, PLA2G12A, PLAAT3, PLBD1, PLEKHA1, PLEKHA6, PLEKHG5, PLLP, PLXDC2, PNKP, POLH, POP7, POU2F1, PPFIBP1, PPIC, PPL, PPP1R12C, PPP1R13B, PPP1R13L, PPRC1, PRAG1,
PROSER2, PRPF3, PRPF40B, PRR15, PRR15L, PRRC1, PRSS8, PTGS2, PTK6, PTPRK, PTS, PURA, PURG, PWWP2B, PYCR3, PYGO2, PYROXD2, RAD52, RBBP8NL, RBM27, REX1BD, RGS12, RHBDF2, RNASE6, RPP25,
RPRD1B, RTF1, RUNX2, RUSC1, S100A14, SACK1B, SACK1D, SACK1G, SAMD11, SAMD12, SAP30L, SAV1, SBSPON, SDR16C5, SDR39U1, SEC16A, SERF1A, SERINC5, SERPINA2, SERPINB5, SETX, SEZ6L, SEZ6L2, SFR1, SFT2D3,
SFXN1, SH2D3A, SH2D3C, SH3KBP1, SHB, SHF, SHH, SHROOM1, SHROOM3, SIGIRR, SKOR1, SLC12A2, SLC1A3, SLC20A2, SLC27A2, SLC7A8, SMG7, SMIM1, SMPD3, SMPDL3A, SNAP29, SNAPC5, SORL1, SOS2, SOX9,
SP6, SPIN3, SPINT1, SPOUT1, SPRR1B, SPRR3, SPTBN2, SRCIN1, SRP9, SS18L1, SS18L2, ST14, STAU1, STRA13, SULT2B1, SUMO1, SUMO3, SUSD2, SYNPO2L, SYS1, SYTL1, SYTL2, SYTL5, TACSTD2, TAF12,
TAF4B, TAF9, TAFAZZIN, TARBP2, TAX1BP3, TBC1D14, TBP, TBX3, TCEA3, TCF7L2, TCHH, TCOF1, TDRD12, TEDC1, TEDC2, TEN1, TFEB, TGFB2, TGIF1, TGIF2, TICRR, TJP2, TJP3, TLCD1, TLR2,
TMC5, TMEM200A, TMEM238, TMEM67, TMLHE, TNS4, TOB1, TOB2, TP53, TP73, TPD52L1, TPD52L2, TPPP3, TRIAP1, TRIM29, TROAP, TSLIG2, TSTD1, TTC31, TTC8, TUFT1, TXNRD2, TYSND1, UBL4A, UBN1,
UBXN11, UFD1, UGT8, UNC5B, UPK2, USP12, USP6NL, VASH1, VGLL3, VIL1, VMA21, WASHC2A, WASHC3, WDR55, WFDC2, WFS1, WIPF2, WIPF3, WNT11, XK, XRCC1, YAP1, YBX2, YDJC, YY1,
ZBP1, ZBTB18, ZBTB3, ZBTB48, ZBTB5, ZCCHC14, ZFHX3, ZFP91, ZGPAT, ZNF106, ZNF185, ZNF213, ZNF511, ZNF552, ZNF600, ZNF609, ZNF653, ZNF688, ZNF697, ZNF777, ZNF827, ZNF830, ZNF839, ZSCAN20
